# TG(18:1(9Z)/22:6(4Z,7Z,10Z,13Z,16Z,19Z)/20:2n6)

Organism: Homo sapiens
Source: Harmonizome dataset HMDB Metabolites of Enzymes
Set type: metabolite
Association: protein-metabolite associations by manual literature curation
Measurement: association by literature curation

Genes (34):
APOA1, APOA4, APOA5, APOB, APOC3, APOE, CD36, CEL, CES1, CETP, CPT1A, CPT1B, CPT2, DGAT1, DGAT2, LIPA, LIPC, LIPE, LIPF, LIPG, LPL, MGLL, MOGAT1, MOGAT2, MOGAT3,
MTTP, P4HB, PLB1, PNLIP, PNLIPRP1, PNLIPRP2, PNPLA3, PNPLA4, SLC27A1

Link: http://www.hmdb.ca/metabolites/HMDB50268
